Increased Glomerular Capsule Space MP:0011501
Mus musculus, Enrichr library MGI Mammalian Phenotype Level 4 2024

Set type: genes associated with a phenotype
Resource: http://www.informatics.jax.org/

Genes (22):
- Invs (inversin)
- Dcn (decorin)
- Lepr (leptin receptor)
- Crim1 (cysteine rich transmembrane BMP regulator 1)
- Glis3 (GLIS family zinc finger 3)
- Bicc1 (BicC family RNA binding protein 1)
- Ace (angiotensin I converting enzyme)
- Glis2 (GLIS family zinc finger 2)
- Cldn17 (claudin 17)
- Mitf (melanogenesis associated transcription factor)
- Bdkrb2 (bradykinin receptor, beta 2)
- Pkhd1 (polycystic kidney and hepatic disease 1)
- Gne (glucosamine (UDP-N-acetyl)-2-epimerase/N-acetylmannosamine kinase)
- Mxi1 (MAX interactor 1, dimerization protein)
- Pkd2 (polycystin 2, transient receptor potential cation channel)
- Uox (urate oxidase)
- Nphs1 (nephrosis 1, nephrin)
- Tns1 (tensin 1)
- Rrm2b (ribonucleotide reductase M2 B (TP53 inducible))
- Col4a1 (collagen, type IV, alpha 1)
- Wwtr1 (WW domain containing transcription regulator 1)
- Pja2 (praja ring finger ubiquitin ligase 2)
